Organism: Aspergillus nidulans FGSC A4
Source: Gene Ontology annotations
Aspect: molecular function
Evidence codes: ISS sequence or structural similarity

Genes annotated directly (1):
- svf1: enables, ISS

Further genes annotated to more specific terms (1):
ANIA_03147

GO term: ceramide binding
Binding to a ceramide, a class of lipids composed of sphingosine linked to a fatty acid. Ceramides are a major component of cell membranes.
Identifier: GO:0097001
Parent terms: is a sphingolipid binding
Child terms with annotated genes: ceramide 1-phosphate binding (1)
